# hypoparathyroidism-retardation-dysmorphism syndrome

Organism: Homo sapiens
Source: GenCC gene-disease validity submissions

Genes (1):
- TBCE (tubulin folding cofactor E): strong (autosomal recessive, Labcorp Genetics (formerly Invitae)) PMID:251482 PMID:12389028; supportive (autosomal recessive, Orphanet) PMID:12389028; strong (autosomal recessive, PanelApp Australia) PMID:27666369; definitive (autosomal recessive, G2P) PMID:12389028

Identifier: MONDO:0009426
